multiseptate vegetative cell, septa grouped
Schizosaccharomyces pombe, PomBase single-locus phenotype annotations

A cell morphology phenotype observed in the vegetative growth phase of the life cycle in which a cell has one or more nuclei and more than one septum, and the septa are grouped together between two compartments, one or more of which may contain one or multiple nuclei.

Identifier: FYPO:0002002
Synonyms: multiseptate cell, septa grouped, during vegetative growth
Parent terms: is a multiseptate vegetative cell
Child terms with annotated genes: multinucleate multiseptate vegetative cell, septa grouped (11)

Genes whose perturbation gives this phenotype (6):
- alp4 (gamma tubulin complex GCP2 subunit Alp4): alp4-1891 (unknown, Not assayed or wild type, microscopy) PMID:11952833
- cdc16 (two-component GAP Cdc16): cdc16-116 (amino_acid_mutation, Not assayed or wild type, microscopy) PMID:38989013; cdc16-C1 (amino_acid_mutation, Not assayed or wild type, microscopy) PMID:38989013
- cwh43 (glycosylceramide biosynthesis protein): cwh43-G753R (amino_acid_mutation, Not assayed or wild type, microscopy) PMID:30072439
- mid1 (anillin-related medial ring protein Mid1): mid1+ (wild_type, Overexpression, cell growth assay) PMID:10930468
- plo1 (Polo kinase Plo1): plo1-DHK625AAA (amino_acid_mutation, Overexpression, microscopy) PMID:12615979; plo1+ (wild_type, Overexpression, microscopy) PMID:12615979; plo1+ (wild_type, Overexpression, microscopy) PMID:12411492; 1 more
- spg1 (GTPase Spg1): spg1+ (wild_type, Overexpression, microscopy) PMID:9203579; spg1+ (wild_type, Overexpression, microscopy) PMID:11448769; spg1+ (wild_type, Overexpression, microscopy) PMID:10775265; 2 more

Further genes annotated to more specific terms (10):
ain1 byr4 cdc7 cdt1 csc1 fkh2 grn1 imp2 pab1 ucp3
